Gene set: lineage variant WBPhenotype:0000093
Species: Caenorhabditis elegans
Database: WormEnrichr library Phenotypes WormBase 2018
Set type: genes associated with a phenotype

Genes (28):
daf-12, dpl-1, egl-27, egl-46, egl-5, elt-1, emb-13, emb-18, ham-1, lag-1, lag-2, let-765, lin-11, lin-12, lin-14, lin-27, lin-30, lin-48, mab-27, mig-5, mpk-1, ref-2, sem-4, tlp-1, unc-39,
unc-73, unc-86, vab-3
